# ZNF454 (zinc finger protein 454)

Organism: Homo sapiens
Source: ChEA3 tissue library, all tissues
Content: genes co-expressed with the factor in samples of this tissue

Co-expressed genes (300):
KRIT1, AC093642.5, TSC22D2, RP11-34P1.4, RPS4XP5, PRR11, RP11-123C5.5, RP11-586E1.1, ATXN2, CYP46A1, RP11-552O4.2, RP3-455J7.3, DCLK3, SPMIP3, RP11-574M7.1, RP1-190J20.2, HERC2P4, IFNL1, RP11-504P24.3, RP11-91P24.1, TRAPPC3L, CDK13, RP11-749H20.3, WFDC11, RP11-81A22.5,
ANKRD36B, IQCF3, ASB4, ADAM32, NPFFR1, RP11-64D22.1, UPF2, AC092066.6, PHTF1, FAM47E, COL6A4P2, LDHAL6CP, LINC00933, SUGT1P3, RP11-87C12.2, SZT2, ABC7-42404400C24.1, CENPI, RP11-531F16.3, PFDN4, CPM, FXN, RP4-673D20.3, ATP10B, NUDT9,
LRRC49, FBXO15, RP11-134G8.6, BNIP3P1, PLEKHA5, RNASEL, DOCK8-AS1, AC013470.8, RP11-203I2.2, MORN4, POLR3K, ZNF233, TCAF1, AP003068.18, RP11-1016B18.1, KLHL27, CDC37L1, GRM7, AP000619.5, ANAPC10, CRB1, CPN2, RP11-483G21.3, CHRNB3, CTPS2,
RP11-449H3.3, GPRASP3, GNG4, RP11-517P14.7, HTN3, PLIN5, PCDHGA8, GTF2IP7, FXYD6, VSTM2A, FFAR4, IKBIP, RIPPLY3, LDHC, RP11-123N4.4, CPNE3, RP11-15G8.1, RP11-533K9.3, IGFALS, RP11-255B23.1, SPACA6, EFCAB5, CEP192, MRNIP, EVI5,
NDUFA9P1, RUFY2, KIRREL2, GSTT4, IZUMO2, CTXND1, EPPIN, CLLU1, C18orf32, AGBL3, APBA1, GLIPR1L2, ZNF587P1, SLC6A7, ZNF471, CCDC169, FGF13, RP11-401L13.4, CXADRP3, EFCAB6, SRD5A1, NREP, RP11-462B18.3, ZNF714, REEP1,
CD200, AC008072.1, SLC14A2, RP11-307A17.2, EPS15P1, NYAP2, MGAT4D, DBR1, OR11A1, CNGB3, STMND1, HMGB1P39, MAP2, KCNC2, INO80C, FEZ1, SH3GL1P1, PTPN3, AC024937.4, ODF2L, IGSF1, WASF1, RP11-793H13.12, DZANK1, WSB1,
RSPRY1, KLC3, TUBA1A, MLLT11, BTF3L4, SSBP2, ZNF737, ERC2, PDE6A, HTN1, GSG1, GMEB1, ZNF883, RHD, ZNF665, ZNF382, AC069542.1, PCDH11Y, ZDHHC15, BLCAP, RIC3, YWHAQP5, MIDEAS, MARCKS, FZD3,
STMN1, DNER, ATAT1, LINC03042, WASHC3, CRMP1, FCRL4, RTN1, RP11-44D5.1, NOS2P3, RP11-159F24.2, RBPJ, PCDHA4, ZNF826P, TUBB2A, TPGS2, HERC2P3, CNR2, UCHL1, ZNF138, SLC25A16, CERS5, ZNF70, SLC36A2, MAGI2,
CGB2, UBE2E3, CDKL5, KLHL7, ZNF791, DHODH, HECW1, HS3ST6, GLB1L3, PAK5, MYCBPAP, LINC02210, ZNF774, RP11-820K3.3, INTS4P1, LHFPL5, WNK3, RP5-1000K24.2, RP11-586D19.1, ZNF793, TBC1D32, GRM6, MORN3, ZBTB8A, CFAP97D1,
TMEM213, DRAXIN, CXADR, TTC3, ZNF37A, USHBP1, RP11-283C24.2, NEXMIF, ZNF280D, GBP4, SETBP1, RPL21P135, CTB-31N19.4, HLA-L, TRIM73, LRRC74B, NAP1L3, TRO, RP4-635E18.9, RP11-209A2.1, TUBB3, RSKR, SYT5, TEX9, ZBTB7C,
TRPM8, CTB-179I1.1, ZBTB8B, LCOR, OR7A17, AP006285.1, AP006285.2, PTBP2, TERF2IP, ZNF716, AC006335.11, CYP3A43, CASP16P, RP1-281H8.3, CEP170, ADD2, BRINP2, PCNPP1, ZNF738, PNLIPP1, TTLL1, VWA5B1, NKIRAS2, LDOC1, TNRC6C,
LMO1, WDR93, ABO, MAPK8, SNTG2, ZNF99, GAD1, SLC30A3, STRC, CTD-3006G17.2, JPT1, AL355480.3, NCOA2, RPS6KL1, C2orf92, KARS1P2, NUGGC, CCDC90B, ZNF418, ADAM29, POLN, RP1-308E4.1, ZNF829, FBXO27, FAM110B
